Organism: Rattus norvegicus
Source: Gene Ontology annotations
Aspect: biological process
Evidence codes: IBA biological aspect of ancestor; ISO sequence orthology; ISS sequence or structural similarity

Genes annotated directly (3):
- Bms1 (BMS1 ribosome biogenesis factor): involved in, IBA
- Sde2 (spliceosome associated SDE2): involved in, ISS; ISO
- Tsr1 (TSR1, ribosome maturation factor): involved in, IBA

Further genes annotated to more specific terms (24):
- Abt1 (activator of basal transcription 1)
- Bop1 (BOP1 ribosomal biogenesis factor)
- Fcf1 (Fcf1 rRNA-processing protein)
- Kri1 (KRI1 homolog)
- LOC100359505 (40S ribosomal protein S21-like)
- LOC120097744 (60S ribosomal protein L37-like)
- Noc4l (nucleolar complex associated 4 homolog)
- Nol9 (nucleolar protein 9)
- Nop9 (NOP9 nucleolar protein)
- Npm1 (nucleophosmin 1)
- Pdcd11 (programmed cell death 11)
- Pop1 (POP1 ribonuclease P/MRP subunit)
- Rcl1 (RNA terminal phosphate cyclase-like 1)
- Rpl37 (ribosomal protein L37)
- Rpl37l1 (ribosomal protein L37-like 1)
- Rpl37l4 (ribosomal protein L37 like 4)
- Rpp40 (ribonuclease P/MRP subunit p40)
- Rps21 (ribosomal protein S21)
- Rrp9 (ribosomal RNA processing 9, U3 small nucleolar RNA binding protein)
- Rrs1 (regulator of ribosome synthesis 1)
- Tbl3 (transducin (beta)-like 3)
- Utp18 (UTP18 small subunit processome component)
- Utp20 (UTP20 small subunit processome component)
- Utp23 (UTP23, small subunit processome component)

GO term: endonucleolytic cleavage of tricistronic rRNA transcript (SSU-rRNA, 5.8S rRNA, LSU-rRNA)
Endonucleolytic cleavage of a pre-rRNA molecule originally produced as a tricistronic rRNA transcript that contains the Small SubUnit (SSU) rRNA, the 5.8S rRNA, and the Large SubUnit (LSU) rRNA, in that order, from 5' to 3' along the primary transcript. Primary ribosomal RNA transcripts with three genes, in this order, are produced in the nuclei of many eukaryotic species, including S. cerevisiae.
Identifier: GO:0000479
Parent terms: is a rRNA processing
Child terms with annotated genes: endonucleolytic cleavage in ITS1 to separate SSU-rRNA from 5.8S rRNA and LSU-rRNA from tricistronic rRNA transcript (SSU-rRNA, 5.8S rRNA, LSU-rRNA) (11); cleavage in ITS2 between 5.8S rRNA and LSU-rRNA of tricistronic rRNA transcript (SSU-rRNA, 5.8S rRNA, LSU-rRNA) (7); endonucleolytic cleavage to generate mature 3'-end of SSU-rRNA from (SSU-rRNA, 5.8S rRNA, LSU-rRNA) (2); endonucleolytic cleavage to generate mature 5'-end of SSU-rRNA from (SSU-rRNA, 5.8S rRNA, LSU-rRNA) (5); endonucleolytic cleavage in 5'-ETS of tricistronic rRNA transcript (SSU-rRNA, 5.8S rRNA, LSU-rRNA) (9)
